clathrin-sculpted gamma-aminobutyric acid transport vesicle membrane
Homo sapiens, Gene Ontology annotations

The lipid bilayer surrounding a clathrin-sculpted gamma-aminobutyric acid transport vesicle.

Identifier: GO:0061202
Synonyms: clathrin sculpted GABA transport vesicle membrane; clathrin sculpted gamma-aminobutyric acid transport vesicle membrane
Parent terms: is a clathrin-coated vesicle membrane; part of clathrin-sculpted gamma-aminobutyric acid transport vesicle
Aspect: cellular component
Evidence codes: TAS traceable author statement

Genes annotated directly: located in, TAS (8):
- GAD1 (glutamate decarboxylase 1)
- SYT1 (synaptotagmin 1)
- VAMP2 (vesicle associated membrane protein 2)
- DNAJC5 (DnaJ heat shock protein family (Hsp40) member C5)
- RAB3A (RAB3A, member RAS oncogene family)
- GAD2 (glutamate decarboxylase 2)
- SLC32A1 (solute carrier family 32 member 1)
- HSPA8 (heat shock protein family A (Hsp70) member 8)
